# metanephric mesenchyme morphogenesis

Organism: Rattus norvegicus
Source: Gene Ontology annotations
Aspect: biological process
Evidence codes: IEA electronic annotation; ISO sequence orthology; ISS sequence or structural similarity

The process in which the anatomical structures of a metanephric mesenchymal tissue are generated and organized. Metanephric mesenchyme is the tissue made up of loosely connected mesenchymal cells in the metanephros.

Genes annotated directly (3):
- Osr1 (odd-skipped related transcription factor 1): involved in, ISS; ISO
- Bmp7 (bone morphogenetic protein 7): involved in, IEA; ISO
- Smad4 (SMAD family member 4): involved in, IEA; ISO

Identifier: GO:0072133
Parent terms: is a kidney mesenchyme morphogenesis; part of metanephric mesenchyme development
Child terms with annotated genes: metanephric cap morphogenesis (1)
